# positive regulation of protein processing

Organism: Canis lupus familiaris
Source: Gene Ontology annotations
Aspect: biological process
Evidence codes: IEA electronic annotation; ISS sequence or structural similarity

Any process that increases the rate, frequency or extent of protein maturation by peptide bond cleavage.

Genes annotated directly (1):
- TNP2 (transition protein 2): involved in, IEA; ISS

Genes annotated directly: involved in, IEA (7):
ASTL, BAG2, CCBE1, GSK3B, NKD2, RHBDD1, SUFU

Further genes annotated to more specific terms (5):
ANXA2, F12, LOC100687983, MYH9, PLGRKT

Identifier: GO:0010954
Synonyms: positive regulation of protein maturation by peptide bond cleavage
Parent terms: is a positive regulation of proteolysis; is a regulation of protein processing; is a positive regulation of protein maturation
Regulates: positively regulates protein processing
Child terms with annotated genes: Factor XII activation (1); positive regulation of plasminogen activation (4); positive regulation of protein processing in phagocytic vesicle (1)
